# Thiram

Organism: Homo sapiens
Source: Harmonizome dataset CTD Gene-Chemical Interactions
Set type: chemical
Association: gene-chemical associations by manual literature curation
Measurement: association by literature curation

Genes (12):
- CD86 (CD86 molecule)
- CXCL8 (C-X-C motif chemokine ligand 8)
- CYP2E1 (cytochrome P450 family 2 subfamily E member 1)
- HSD11B2 (hydroxysteroid 11-beta dehydrogenase 2)
- IFNG (interferon gamma)
- IL4 (interleukin 4)
- NR3C1 (nuclear receptor subfamily 3 group C member 1)
- PRKCA (protein kinase C alpha)
- PRKCB (protein kinase C beta)
- PRKCD (protein kinase C delta)
- PRKCE (protein kinase C epsilon)
- PRKCG (protein kinase C gamma)

Link: http://ctdbase.org/detail.go?type=chem&acc=D013893
